Organism: Candida albicans SC5314
Source: Gene Ontology annotations
Aspect: biological process
Evidence codes: IBA biological aspect of ancestor

Genes annotated directly (1):
- CAALFM_C111730WA (uncharacterized protein): involved in, IBA

Further genes annotated to more specific terms (27):
CDC5, CDC28, GTR1, MSB2, CAALFM_CR10510WA, CHK1, CST20, CAALFM_CR01130WA, MKK2, CAALFM_CR03180WA, RPS23A, MOB1, CDC14, SEH1, CAALFM_C200870WA, RAS1, MKC1, CAALFM_C304460WA, SEC13, SSK1, SRV2, IPL1, RHB1, CAALFM_C702090CA, CSC25,
CAALFM_C207020CA, CAALFM_C202930CA

GO term: positive regulation of signal transduction
Any process that activates or increases the frequency, rate or extent of signal transduction.
Identifier: GO:0009967
Synonyms: up regulation of signal transduction; up-regulation of signal transduction; upregulation of signal transduction
Parent terms: is a regulation of signal transduction; is a positive regulation of cell communication; is a positive regulation of signaling; is a positive regulation of response to stimulus
Regulates: positively regulates signal transduction
Child terms with annotated genes: positive regulation of intracellular signal transduction (27)
